cholesterol homeostasis
Sus scrofa, Gene Ontology annotations

Any process involved in the maintenance of an internal steady state of cholesterol within an organism or cell.

Identifier: GO:0042632
Parent terms: is a sterol homeostasis
Aspect: biological process
Evidence codes: IBA biological aspect of ancestor; IEA electronic annotation; ISS sequence or structural similarity

Genes annotated directly (3):
- CYP7A1 (cytochrome P450 family 7 subfamily A member 1): involved in, IBA; IEA; ISS
- LIMA1 (LIM domain and actin binding 1): involved in, IEA; ISS
- NPC1 (NPC intracellular cholesterol transporter 1): involved in, IBA; IEA; ISS

Genes annotated directly: involved in, IEA (36):
PLPP6, MYLIP, TSKU, HNF4A, DCTN1, APOA5, CD24, ABCA1, SCARB1, IL18, LAMTOR1, RILP, APOA4, LRP5, HDAC9, SOAT2, TMEM97, ABCG8, ABCA2, NR1H3, APOE, GPHRA, CES1, INSIG1, ABCG4,
ABCA5, GRAMD1B, HSDL2, LCAT, RALY, OSBPL1A, PCSK9, NR1D1, SOAT1, LDLRAP1, MED13

Genes annotated directly: involved in, IBA; IEA (11):
LIPG, LIPC, LPL, APOC3, ABCG5, NR1H4, ABCG1, LDAH, ANGPTL3, APOB, TTC39B

Genes annotated directly: involved in, IBA (13):
- CYP39A1 (cytochrome P450 family 39 subfamily A member 1)
- CYP7B1 (cytochrome P450 family 7 subfamily B member 1)
- EPHX2 (epoxide hydrolase 2)
- LDLR (low density lipoprotein receptor)
- MTTP (microsomal triglyceride transfer protein)
- NPC1L1 (NPC1 like intracellular cholesterol transporter 1)
- NR1H2 (nuclear receptor subfamily 1 group H member 2)
- PLA2G12B (phospholipase A2 group XIIB)
- PNLIP (pancreatic lipase)
- PNLIPRP1 (pancreatic lipase related protein 1)
- PNLIPRP2 (pancreatic lipase related protein 2)
- PNLIPRP3 (pancreatic lipase related protein 3)
- TTC39D (tetratricopeptide repeat domain 39D)
